# positive regulation of hyaluronan biosynthetic process

Organism: Canis lupus familiaris
Source: Gene Ontology annotations
Aspect: biological process
Evidence codes: IEA electronic annotation; ISS sequence or structural similarity

Any process that activates or increases the frequency, rate or extent of hyaluronan biosynthetic process.

Genes annotated directly (2):
- EGF (epidermal growth factor): involved in, IEA
- PDGFB (platelet derived growth factor subunit B): involved in, ISS

Identifier: GO:1900127
Synonyms: activation of hyaluronan anabolism; activation of hyaluronan biosynthesis; activation of hyaluronan formation; activation of hyaluronan synthesis; positive regulation of hyaluronan anabolism; positive regulation of hyaluronan biosynthesis
Parent terms: is a positive regulation of macromolecule biosynthetic process; is a positive regulation of carbohydrate metabolic process; is a regulation of hyaluronan biosynthetic process
Regulates: positively regulates hyaluronan biosynthetic process
